Organism: Homo sapiens
Source: ChEA3 tissue library, endocrine glands
Content: genes co-expressed with the factor in samples of this tissue

Co-expressed genes (300):
RELB, MICAL1, NLGN2, TGFB1, TRIM47, TNIP1, KIFC2, ZYX, TNFRSF12A, FCHSD1, PPP2R5B, TEAD3, PRR14, HRAS, PPP1R12C, PCBP4, S100A11, FLII, PIEZO1, HSPB8, SMPD2, PTMS, ATXN7L3, SCAF1, U2AF2,
CAPNS1, SH3GL1, KLHL17, INO80B, HMGXB3, CLSTN3, ARID5A, TNFAIP2, SH3BP5L, ARTN, ZNF598, RELL2, GMIP, SH3GLB2, UBE2Z, MINK1, DAPK3, CSNK1G2, NSMF, PLEKHN1, PARP12, CD40, PITPNM1, HLA-A, FBRS,
FAM50A, SERINC2, PTPN23, IL23A, AGAP3, GDI1, CANT1, ZNF513, MAFK, TMEM184B, SLC12A7, ARFGAP1, PDLIM7, TICAM1, SIRT6, CCDC92, KCTD17, ZNF768, PGAP6, PNPLA6, TRAF1, PRR18, BRSK1, YKT6, CDK11B,
STAT6, STX4, EPOP, PFDN6, HNRNPAB, SHKBP1, ZMYND15, TMEM74B, ATP13A2, TEAD2, TRAPPC14, FBXO2, TNK1, RTKN, HDAC7, MFSD12, GBP2, ABHD16B, MICALL1, NFKBIE, GAS6, ZMIZ2, ABTB1, CEP170B, LIF,
CTDP1, PRRC2A, TNFRSF18, NDRG1, GNB1, CDKN1A, DAXX, TAPBP, TAP2, CAPN10, RELA, OGFR, CEP131, TYMP, HMCES, RHOQ, TMEM259, GPSM1, ASPHD2, ACTN4, RAB11FIP5, PELP1, VOPP1, TAF15, SHB,
ATXN2L, DBNDD2, IL4R, PPP6R1, KDM6B, DCAF15, CA11, LMCD1, STX10, BBC3, RAB35, TRAF3, CTPS1, SESN2, MARK4, IER3, KLHDC7B, CTSZ, PRKCSH, SAMD10, ZDHHC8, PERP, CSNK1E, SUPT5H, NBEAL2,
LRP10, HLA-C, DHX38, GADD45A, GSK3A, SORBS3, DVL1, MAN2B1, NECTIN2, ITPKC, TBL3, SRRT, KRT80, ARL8A, PXN, CAPG, PMEPA1, PPP1R11, NUCB1, DIAPH1, RAB11FIP3, UBALD2, MYO1C, SMKR1, KRTAP2-3,
TGFBR3L, PCDHGC3, ARF3, VMO1, FBXO44, GTF2F1, ZNF865, ZBTB12, GGN, PCGF2, IZUMO4, LYNX1, GAD1, NBL1, LZTR1, MAP4, RTN4, CSNK1D, UBE2M, B4GALNT3, HOMER3, YPEL5, DCTN1, MTMR11, P3H3,
TFE3, SPINT1, LACC1, SCRIB, CDK16, FBXO41, ARAP3, SDF4, ITM2C, S100A10, CD151, UPF1, ANKRD13B, DENND1C, RAB15, NCKIPSD, CDIPT, FLOT1, HABP4, ABHD8, NAA20, CCAR2, MOGS, INTS1, SEPTIN5,
ZNF653, ZNF784, SLC4A2, SPSB1, CLTB, PTPA, C11orf91, LIMA1, PIP5K1C, STBD1, FBLIM1, SLC12A4, SPAG1, CXCL16, ARHGDIA, GPAT4, HCG4P3, RCN3, SERPINE1, INPP1, GAK, ADGRB1, VARS1, RAB7A, LRCH4,
TMUB1, SIN3B, TLE5, RHBDF1, DBN1, MAP3K11, CENPB, MAP2K7, UBE2D1, RAB5C, CRTC2, LMTK3, AP1B1, TOM1, SYCP2L, ENO2, ROR1, GPR143, CD59, ESPN, TMEM54, BSPRY, DVL3, CPTP, WIPF1,
CNOT3, TAP1, ATN1, INO80E, WBP2, PRR36, TMEM63B, MGAT4B, TRIP10, SLC36A1, CADM4, SZRD1, CBX8, GIT1, NELFB, SH2B2, GRHL3, PIAS3, FSTL3, IPMK, BCAR1, TNIP2, MCC, CLASRP, SEL1L3

Transcription factor: NFKB2 (nuclear factor kappa B subunit 2)
